PMC7435699-mmc5.xls-Gene lists-MITF PRL3 4SU DDX21 Overlap 162 MITF
Homo sapiens, Enrichr library Rummagene transcription factors

Study: PMC7435699
Set type: gene sets mined from supplementary tables of open-access papers
Resource: https://rummagene.com/

Genes (162):
USP6, PIP5K1A, CEP164, CLTC, MGRN1, PPP1R12B, MYNN, CAPZA1, RPS6KA3, FARSB, VPS51, PICALM, ACOX1, NCLN, CAPN15, TMED5, PRPF31, RANBP3, ASXL1, GBA1, SIN3B, GNA11, SUPT16H, UQCRC2, TNPO2,
MAN2B1, MED15, GLA, ESYT2, INSR, VPS39, POLR1A, ACAD9, KPNB1, RPN1, ZC3H18, WDR62, PTDSS2, R3HDM2, EIF4G1, SUPV3L1, KATNIP, AQR, TMED10, SUV39H2, SLC38A10, GTPBP2, RPIA, EMC7, EMC2,
GOT2, NTAN1, CTNNB1, FANCC, HDGF, EIF4E, RECQL, AZIN1, ARID3B, ELAVL1, NDUFS7, KCTD2, COMT, HSPBAP1, INO80, TBC1D2, SERPINE2, CD164, PIAS4, HNRNPD, UBR4, TAF6L, FUBP3, WDR33, VCPIP1,
PSMA3, ACLY, POLR3E, GSPT1, ASPSCR1, MTDH, STK10, SLC25A32, UBP1, ACOX3, UBE2Q1, RANGAP1, BCAT2, GPN3, ITGB3BP, PRR12, EIF3E, CDC37, GYS1, SETMAR, VAC14, KHDRBS1, MDH1, IGF2BP1, RHNO1,
DDX54, UBE4B, RO60, LIG1, ANKRD13A, SNX1, PGS1, SMAD5, NUP93, RALY, CHMP4B, AKT2, SIPA1L3, PPP1R37, USP36, USP32, VASP, CTC1, MYO9B, ATP6V0D1, TXN2, PEMT, NAPA, SSR3, RAB11A,
UBR1, USP5, PLEKHM2, AGPAT5, MACROD1, ERP29, CHMP4BP1, PEX14, RNPEP, TOM1L2, RFX1, SGTA, ALG1, SH3GL1, ATP6V1C1, TIA1, DDX23, ATG3, GTF2H1, ANKS1A, BIN3, XPO6, SMARCB1, EPG5, LMNB2,
PLD3, ALG1L2, BCAS3, SLC25A14, GLG1, ZFAND3, MCM3AP, EDC3, PRKACA, RAB1A, VPS35, DERL1
